Organism: Homo sapiens
Source: Enrichr library Rare Diseases AutoRIF ARCHS4 Predictions
Set type: genes associated with a disease
Resource: https://amp.pharm.mssm.edu/geneshot/

Genes (200):
ABL1, ACO1, ACSM5, ACTN4, ADH1A, ADH1B, ADH6, ADIPOR2, AFM, AGT, AGXT, ALB, ALDH4A1, AMBP, ANG, ANGPTL3, ANKRD52, AOX1, AP3D1, APLP2, APOA5, APOC4-APOC2, APOH, ARHGAP35, ARHGEF10L,
ARHGEF17, ASGR2, ATN1, ATRN, BCAR1, BCL2L2, BHMT2, C1R, C1S, C3P1, C4A, C4B, C4BPA, C5, C6, C8A, C8B, C9, CD151, CD81, CDC42BPB, CDC42EP1, CEP170B, CFB, CFH,
CFHR5, CFI, CHPF, CLPTM1, CLUH, CNOT12, COL18A1, CPB2, CTIF, CTNNA1, CTNND1, CYP2C8, CYP2C9, CYP2E1, CYP4A11, DAB2IP, DAG1, DPYS, DYNC1H1, EIF4G1, EPAS1, EPB41L2, EPHX1, F11, F2,
F7, F9, FAM168B, FGA, FGB, FGL1, FKBP10, FTCD, G6PC1, GANAB, GJB1, GLUD1, GPR107, GPT2, GTF3C1, H6PD, HAO1, HDLBP, HGFAC, HPD, HPN, HPR, HPX, HSD17B6, INF2,
INHBC, ITGB5, ITIH1, ITIH2, ITIH3, ITIH4, KIF1C, KNG1, LAMB1, LAMB2, LAMC1, LAMP1, LRP1, LRP5, LSS, MAOB, MAP4, MAT1A, MBL2, MEGF8, MGAT4B, MPRIP, MRC2, MST1, MST1P2,
MTND4P20, MTSS2, MYO1C, NACC2, NCOR2, NDST1, NFE2L1, NID1, NOMO1, NOMO2, NOP9, NUCB1, OAF, ORM1, ORM2, P4HB, PAH, PC, PIP5K1C, PLG, PLOD1, PLXNB2, PROC, PRODH2, PRRC2A,
PTK7, PTPN11, PXDC1, RARRES2, RRBP1, SAA4, SASH1, SCAF1, SDF4, SEC16B, SEC61A1, SELENON, SERPINA4, SERPINC1, SERPIND1, SERPINF1, SERPINF2, SERPING1, SERPINH1, SH3BP4, SH3PXD2A, SIK2, SLC12A4, SLC22A1, SLC22A7,
SLC25A47, SLC2A2, SLC38A3, SLC39A14, SLC39A7, SLC4A2, SLCO1B1, SNX33, SPTAN1, SPTBN1, SUPT6H, TAOK2, TBC1D9B, TF, TIMP2, TJP2, TMEM63B, TRIO, TSPAN9, UBR4, UGT1A4, UGT2B10, VTN, ZC3H7B, ZCCHC24

Set: Progressive hemifacial atrophy
